Organism: Homo sapiens
Source: DSigDB
Evidence: kinase inhibitor profiling, GSK panel

Targets (3):
- PDGFRA (platelet derived growth factor receptor alpha): 12.62% of control activity at 1uM; 1.89% of control activity at 1uM; 5.39% of control activity at 1uM
- KIT (KIT proto-oncogene, receptor tyrosine kinase): 13.61% of control activity at 1uM; -0.5% of control activity at 1uM
- DDR2 (discoidin domain receptor tyrosine kinase 2): 1.83% of control activity at 0.1uM; 6.31% of control activity at 1uM

Compound: GW694234A
